Organism: Aspergillus nidulans FGSC A4
Source: Gene Ontology annotations
Aspect: molecular function
Evidence codes: IBA biological aspect of ancestor

Genes annotated directly (3):
- ANIA_08779 (uncharacterized protein): enables, IBA
- ANIA_03972: enables, IBA
- ANIA_05652 (uncharacterized protein): enables, IBA

GO term: 5-oxoprolinase (ATP-hydrolyzing) activity
Catalysis of the reaction: 5-oxo-L-proline + ATP + 2 H2O = L-glutamate + ADP + 2 H+ + phosphate.
Identifier: GO:0017168
Parent terms: is a hydrolase activity, acting on carbon-nitrogen (but not peptide) bonds, in cyclic amides
